Set: regulation of interferon-beta production
Species: Homo sapiens
Database: Harmonizome dataset GO Biological Process Annotations 2015
Description: Any process that modulates the frequency, rate, or extent of interferon-beta production. (Gene Ontology, GO_0032648)
Link: http://amigo.geneontology.org/amigo/term/GO:0032648
Set type: biological process

Genes (36):
- CACTIN (cactin, spliceosome C complex subunit)
- DDX3X (DEAD-box helicase 3 X-linked)
- IFIH1 (interferon induced with helicase C domain 1)
- IFT54 (intraflagellar transport 54)
- IRF1 (interferon regulatory factor 1)
- IRF3 (interferon regulatory factor 3)
- IRF5 (interferon regulatory factor 5)
- IRF7 (interferon regulatory factor 7)
- LILRB1 (leukocyte immunoglobulin like receptor B1)
- MAVS (mitochondrial antiviral signaling protein)
- NLRX1 (NLR family member X1)
- POLR3A (RNA polymerase III subunit A)
- POLR3B (RNA polymerase III subunit B)
- POLR3C (RNA polymerase III subunit C)
- POLR3D (RNA polymerase III subunit D)
- POLR3F (RNA polymerase III subunit F)
- POLR3G (RNA polymerase III subunit G)
- PPM1B (protein phosphatase, Mg2+/Mn2+ dependent 1B)
- PYCARD (PYD and CARD domain containing)
- REL (REL proto-oncogene, NF-kB subunit)
- RELB (RELB proto-oncogene, NF-kB subunit)
- RIGI (RNA sensor RIG-I)
- RIPK2 (receptor interacting serine/threonine kinase 2)
- RNF135 (ring finger protein 135)
- RNF216 (ring finger protein 216)
- TBK1 (TANK binding kinase 1)
- TICAM1 (TIR domain containing adaptor molecule 1)
- TIRAP (TIR domain containing adaptor protein)
- TLR2 (toll like receptor 2)
- TLR3 (toll like receptor 3)
- TLR4 (toll like receptor 4)
- TLR7 (toll like receptor 7)
- TLR8 (toll like receptor 8)
- TLR9 (toll like receptor 9)
- TRAF3 (TNF receptor associated factor 3)
- TRIM38 (tripartite motif containing 38)
